Transcription factor: Smox (Smad on X)
Species: Drosophila melanogaster
Database: TFLink, small- and large-scale evidence

Targets (595):
HmgZ, tna-RB, ATPsynC, Mrp4, IP3K1-RA, Rcc1, deltaCOP, cno, CG5087, mys, CG13390, CG34293, LysB, Adss, CG2993, kek1, Cortactin, rgr-RA, CG9674, Prps, CG8861, CG17746, Fas2, CG34033, sgll,
myo, ND-B8, CG13501, CG1628, cmet, Mmp1, RpS3A, Sar1, Anp32a, Mtl, RpL23, chas, Oatp74D, out, Gdap2, SNF4Agamma, ctp, CG13390-RA, PAN3, CG9175, wgn, CG4733, CG15601, ifc, Appl,
CG10433, step, CG7692, Plp, CG6470, CG9281, Lrp4, msn, Imp, Sox14, ap, Eno, CG9380, Mkk4, CG32521-RA, px, Lac, mtgo, PGRP-LF, CG1809, Npc2b, dlp, nclb, CG9328, Sin3A,
CG3358, CG43886, Lnk, vari, jog-RB, CG6106, EDTP, RpS4, CG15211, pes, CG42613, Bx, Chchd2, Act42A, CG4970, CG11138-RC, PIG-F, norpA, CG12065, Cpr, CG4678, mri, Oatp30B, Glyctk, mRpL33,
Cnx99A, CG1416, CG13896, CG18135-RD, CG9966, alphaTub84B, Psc, N, Fmo-2, Snx3, Lnpk, Nost, CG32782-RC, MICU1, S, prage, Mbs, wake, CG8468, caps, CG42238-RA, CG12237, Vha13, CG12054, kuz,
Idh-RC, Lk6, spirit, Tm1, Kr-h1, Vsx2, grn, Mnr, Lim1, Pde11, Polr1E, Septin4, HisRS, CG42388-RF, AnxB9, Nsf2, stx, mRpL11, RhoGAP18B-RD, Wdr62, px-RC, CG46311, Sc2, alpha-Est10, CG14762,
crp, syndapin, Pglym78, shot, SCaMC, Nup58, gs, ast, Top1, CG14968, NK7.1, Den1, CG12112, Dpit47, Nedd4, CG42389-RG, mam, CG11071-RA, Tlk, tun, CG4293, CG14929-RA, THADA, CG10914, trio,
cana, CG12986, CG17778, CycD, RhoL, Ogdh, cib, plum, CG1648, Rop, CG6333, CG13531, CG14339, CG33232-RA, TER94, klu, Ets21C, CG3548, kdn, CG33138-RA, pan, kal-1-RA, Tailor, Dp1, Pits,
CG17681-RA, Diedel, CG11859-RA, CG34033-RA, frc, Moe, BcDNA.GH03108, CG17294, Atox1, Agpat4, Vha68-2, Itgbn, Baldspot, cwo, CG12851, ATPsynF, CG33047, CG8036, CG34346-RD, CG7987, ci, beta-Man, Kal1, CG18065-RA, Fuca,
toc-RF, CG6891, CG4496, Rcd-1, Ras64B, trio-RA, Meltrin, CG17266, Cyt-c-p, PhKgamma, cnc, msi-RB, Plc21C, RecQ5, CSN6, Sxl, fs(1)h, Klp98A, Diap1, CG42340, CG11737, CG6299, Snx27, rut, tlk-RC,
zfh1, mthl5, CG6885, Pngl, vari-RB, Secp43, trx, GatC, PIG-H, Frl, nod, tei, Act5C, fray, Tob, CG10147, Shc, Eglp4, Ziz, snRNP-U1-C, Snp, btd, NaPi-III, pkaap, CG33691-RB,
ey, CG31149-RA, CG14762-RA, nrv2, htk, CG13800-RA, RpL30, COX7AL2, Sox102F, Ssadh, Pez-RA, tud, Trf4-1, mRpL23, toc, cic, RFeSP, Lrch, vig, Atg8a, Polr2I, Mpcp2, dikar, yrt, mor,
IP3K1, Rexo5, eIF4E1, sgg, Hex-A, Ssl1, RpL3, Unc-115a, bbg-RC, CG8249, CG1142, ben, CG18549, Rca1, CG4476, rdgBbeta, Mettl3, CG43200, tej, HDAC6-RB, did, jagn, shn-RC, eIF4A, pigs,
Eip75B, mub, nrv1, CG13766, Vha55, CG43736, mamo, CG2790, Chro, mTTF, CG43172, CG3918, Oatp30B-RC, NetA, InR, CG5611, lace, Mpc1, psq, Kdm2, CG33170, ras, Nup205, Sep4-RG, CG5273,
dnc, Nrg, fng, CG6023, CG9114, Cftr, Atpalpha, CG9216, Men, CG9205, bnl, pico, Idh, ec, tara, CG32626-RD, MCU, e(y)3, RpL22, scny, sowah, Rad23, Sap-r, RpL8, Mmp1-RD,
ken, Itpr, Naxe, snRNP-U1-70K, AMPdeam, BTBD9, CG31041-RA, CG42674, Ulp1, aop, CAP, U3-55K, RpL17, shtd, LpR2, Gug, GstE12, Inos, CG17681, SLIRP2, Rpp20, Su(z)2, Abl, for, Mvl,
Sc2-RA, CG15517, Bulli, RhoU, CG5953, CG16903, CLIP-190, Fkbp14, CG15025, CG13484, Mvd, AIMP1, bbg, mamo-RC, CG6983, bcd, Gli, Ufsp1, unc-5, Socs36E, aqz, Hers, CG3626, Adf1, CG15445,
Rh5, mRpS23, Eip63E, CG3164, zpg, L, sesB, CD98hc, CG33170-RA, fas, PolG2, jumu, goe, Cyp6u1, Galphai, CG13893, Gmap, alph-RE, CG6294, PAN2, CG14235-RA, RpL23A, CG2865, fru, Mbs-RA,
CG2310, brk, elav, Amph, trol, CG32955, MFS3, Indy, cu, spn-D, CG33465-RB, ttk, trbl, RhoGAP18B, Tis11, Paip2, CG7227, CG11714, Kots, Men-b, Ald1, imd, CrebB, Gbs-70E, RpS5a,
CG18011, Ubi-p63E, LanA, Hacd2, kmr, cutlet, Dpm3, bi, B4, HtrA2, betaTub60D, arr, CG42238, rgr, CG18135, CG8204, CYLD, Elp6, CG2059, CG11882, CG33080, cbt, unc, betaCOP, AGBE-RA,
CenG1A, cv-2, loco, Lon, Tet, CG16936-RA, BORCS7, Exn, RIOK2, mesh, nej, Gs1, CG3808, CG42327, Gapdh2, Asator, Orc2, moody, CG3009, GlnRS, nudC, Adar, CG18135-RA, ph-p, deltaCOP-RB,
Dic1, CG11050, Nepl8, CG5674, CG30015, PhKgamma-RA, CG33977-RA, Hnf4, CG33465, Sec61gamma, AGBE, Pomp, Dlg5, CG18135-RC, pnt, Sirup, RecQ5-RB, bel, CG2924, Svil, jing, ZnT63C, PolrMT, Mmp1-RC, fas-RA,
Cyp1, CG32176, HDAC6, RabGGTa, CG6180, trio-RE, Rrp40, Tpst, CG42354, inv, CSN7, CG33932, CG31041, Gp150-RC, CG43844, Polr2C, COX6B, CG14903, CG10600, DPCoAC, Gp150, shn, Unc-76, CG1677, CG5180,
kek1-RA, CG32306-RD, PIG-Wa, Tango5, glec, csw, gukh, smg, Mfe2, cindr, Ufd1, tna, alph, msi, CG7149, lolal, Pez, Esyt2, shps, CG9171
